Organism: Homo sapiens
Source: Enrichr library DisGeNET
Set type: genes associated with a disease
Resource: https://www.disgenet.org

Genes (13):
- ADRB2 (adrenoceptor beta 2)
- CACNA1C (calcium voltage-gated channel subunit alpha1 C)
- CACNA1S (calcium voltage-gated channel subunit alpha1 S)
- DPYD (dihydropyrimidine dehydrogenase)
- DPYS (dihydropyrimidinase)
- GABRA3 (gamma-aminobutyric acid type A receptor subunit alpha3)
- GJB1 (gap junction protein beta 1)
- KCNA3 (potassium voltage-gated channel subfamily A member 3)
- KCNE3 (potassium voltage-gated channel subfamily E regulatory subunit 3)
- KCNJ18 (potassium inwardly rectifying channel subfamily J member 18)
- RYR1 (ryanodine receptor 1)
- SCN4A (sodium voltage-gated channel alpha subunit 4)
- TNS3 (tensin 3)

Gene set: Hypokalemic periodic paralysis
